deoxyuridine phosphorylase activity
Caenorhabditis elegans, Gene Ontology annotations

Catalysis of the reaction: 2'-deoxyuridine + phosphate = 2-deoxy-alpha-D-ribose 1-phosphate + uracil.

Identifier: GO:0047847
Parent terms: is a pyrimidine-nucleoside phosphorylase activity
Aspect: molecular function
Evidence codes: EXP inferred from experiment; IEA electronic annotation

Genes annotated directly (1):
- upp-1 (Uridine and thymidine phosphorylase): enables, EXP PMID:19645718; IEA
